Organism: Homo sapiens
Source: Enrichr library Elsevier Pathway Collection
Set type: genes taking part in a curated pathway
Resource: http://www.transgene.ru/disease-pathways/

Genes (21):
- AKT1 (AKT serine/threonine kinase 1)
- ELK1 (ETS transcription factor ELK1)
- ELK4 (ETS transcription factor ELK4)
- GRB2 (growth factor receptor bound protein 2)
- GSK3B (glycogen synthase kinase 3 beta)
- INS (insulin)
- INSR (insulin receptor)
- IRS1 (insulin receptor substrate 1)
- IRS2 (insulin receptor substrate 2)
- MAP2K1 (mitogen-activated protein kinase kinase 1)
- MAP2K2 (mitogen-activated protein kinase kinase 2)
- MAPK1 (mitogen-activated protein kinase 1)
- MAPK3 (mitogen-activated protein kinase 3)
- MAPKAPK2 (MAPK activated protein kinase 2)
- PDPK1 (3-phosphoinositide dependent protein kinase 1)
- RAF1 (Raf-1 proto-oncogene, serine/threonine kinase)
- SHC1 (SHC adaptor protein 1)
- SOS1 (SOS Ras/Rac guanine nucleotide exchange factor 1)
- SREBF1 (sterol regulatory element binding transcription factor 1)
- SREBF2 (sterol regulatory element binding transcription factor 2)
- SRF (serum response factor)

Gene set: InsulinR -> ELK/SRF/SREBF Signaling
